Organism: Rattus norvegicus
Source: Gene Ontology annotations
Aspect: biological process
Evidence codes: IDA direct assay; ISO sequence orthology

Genes annotated directly (1):
- Slc13a3 (solute carrier family 13 member 3): acts upstream of or within, ISO | involved in, IDA PMID:10207168; ISO

Further genes annotated to more specific terms (86):
Abcc1, Abcc2, Abcc5, Agxt, Alb, Apba1, Arl6ip5, Bdnf, Best1, Cln8, Epm2a, Folr1, Folr2, Gfap, Gipc1, Gja1, Gnat2, Grik1, Grm1, Grm2, Kcnj10, Kcnj8, Kcnk1, Kcnk2, Lrp2,
Lrrc15, Lrrc8a, Lrrc8b, Lrrc8c, Lrrc8d, Lrrc8e, Myo6, Nf1, Ntrk2, Ntsr1, Pak1, Pianp, Prkcd, Psen1, Rgs19, Slc13a2, Slc13a5, Slc16a1, Slc17a6, Slc17a7, Slc17a8, Slc19a1, Slc1a1, Slc1a2, Slc1a3,
Slc1a4, Slc1a5, Slc1a6, Slc1a7, Slc22a6, Slc22a7, Slc25a1, Slc25a10, Slc25a11, Slc25a12, Slc25a13, Slc25a18, Slc25a21, Slc25a22, Slc26a1, Slc26a10, Slc26a2, Slc26a3, Slc26a4, Slc26a5, Slc26a6, Slc26a7, Slc26a8, Slc26a9, Slc38a6,
Slc3a1, Slc46a1, Slc7a11, Slc7a13, Slco1b2, Trpv1, Ttyh1, Ttyh2, Ttyh3, Ucp2, Vps54

GO term: dicarboxylic acid transport
The directed movement of dicarboxylic acids into, out of or within a cell, or between cells, by means of some agent such as a transporter or pore.
Identifier: GO:0006835
Parent terms: is a carboxylic acid transport
Child terms with annotated genes: glutamate secretion (16); bilirubin transport (4); C4-dicarboxylate transport (28); alpha-ketoglutarate transport (7); folic acid transport (6); oxalate transport (11); L-glutamate import (34); methotrexate transport (2)
